Organism: Homo sapiens
Source: Harmonizome dataset Pathway Commons Protein-Protein Interactions
Set type: interacting protein
Association: protein-protein associations from low-throughput or high-throughput protein-protein interaction data
Measurement: association by data aggregation

Genes (23):
SHPRH, NUDCD1, USP36, WDR3, CHD4, USP30, GNL2, SLC38A12, NUP85, PPM1G, LIN28B, ANKRD52, PWP2, DDX41, IFRD2, UTP18, TBL3, PARP1, DHX33, WDR36, PPP6R3, STK25, FANCI

Set: MPND
MPN domain containing.  (NCBI Entrez Gene Database, 84954)
Link: http://www.ncbi.nlm.nih.gov/gene/84954
